TIM23 mitochondrial import inner membrane translocase complex
Rattus norvegicus, Gene Ontology annotations

The protein transport machinery of the mitochondrial inner membrane that typically transports proteins that possess a matrix-targeting N-terminal presequence. The TIM23 complex contains three essential Tim proteins: Tim17 and Tim23 are thought to build a preprotein translocation channel while Tim44 interacts transiently with the matrix heat-shock protein Hsp70 to form an ATP-driven import motor.

Identifier: GO:0005744
Synonyms: mitochondrial inner membrane pre-sequence translocase complex; mitochondrial inner membrane presequence translocase complex; Tim23 complex
Parent terms: is a inner mitochondrial membrane protein complex
Child terms with annotated genes: PAM complex, Tim23 associated import motor (4)
Aspect: cellular component
Evidence codes: IBA biological aspect of ancestor; IEA electronic annotation; ISO sequence orthology; ISS sequence or structural similarity

Genes annotated directly (8):
- Timm17b (translocase of inner mitochondrial membrane 17b): part of, IBA; IEA; ISO
- Timm23 (translocase of inner mitochondrial membrane 23): part of, IEA; IBA; ISO
- Timm50 (translocase of inner mitochondrial membrane 50): part of, IEA; ISO
- Romo1 (reactive oxygen species modulator 1): part of, IBA; IEA; ISO
- Timm17a (translocase of inner mitochondrial membrane 17A): part of, IEA; IBA; ISO
- Pam16 (presequence translocase associated motor 16): part of, IEA
- Timm21 (translocase of inner mitochondrial membrane 21): part of, IEA; ISS; IBA; ISO
- Timm44 (translocase of inner mitochondrial membrane 44): part of, ISO

Further genes annotated to more specific terms (2):
Grpel1, Grpel2
